ACSM3 (Homo sapiens): relations recorded in curated interaction databases

ACSM3 interacts with ARMC8 (BioGRID) [PMID 33961781]; CLUH (BioGRID) [PMID 33961781]; EHMT2 (BioGRID) [PMID 20084102]; FBXO7 (BioGRID) [PMID 27503909]; KLK6 (IntAct) [PMID 32814053]; LRP4 (BioGRID) [PMID 33961781]; MIPEP (BioGRID) [PMID 33961781]; MRPS24 (BioGRID) [PMID 33961781]; NUDT19 (BioGRID) [PMID 33961781]; PRKN (BioGRID) [PMID 35256949]; SPSB2 (BioGRID) [PMID 33961781]; SPSB4 (BioGRID) [PMID 33961781]; USP48 (BioGRID) [PMID 36607699]; VCAM1 (IntAct) [PMID 22623428].